Organism: Homo sapiens
Source: Harmonizome dataset Phosphosite Textmining Biological Term Annotations
Set type: biological term
Association: protein-biological term associations by occurrence of biological term in abstracts of publications describing phosphosite on protein
Measurement: association by text-mining

Genes (92):
ADAM17 AGAP2 AKT1 AMPH APP ARHGAP33 ARHGEF7 ATF2 ATXN1 BCL2 BCL2L11 BEX1 BRAF CDH13 CFL1 CHUK CREB1 CRK CRMP1 DAPK1 DCC E2F4 ELK1 ENAH FOS
FOXO1 FSCN1 FYN GAP43 GPM6A GSK3A GSK3B H2AX HES1 HPSE IKBKB IRAK1 JUN KIDINS220 MAP1B MAP2K1 MAP3K11 MAPK1 MAPK10 MAPK14 MAPK3 MAPK8 MAPT MME NFASC
NFKBIA NGFR NR4A1 NTRK1 NTRK2 NTRK3 PA2G4 PLCG1 PPP1CA PRKCI PRPF19 PRPH PTPN11 PXN RAF1 RAPGEF1 RAPH1 RARB RB1 RET RHO RHOA RPS3 SERPINF1 SGK1
SH2B1 SHC3 SNAPIN SRC STAT1 STAT3 STIM1 STK38 STK38L STMN1 STMN2 SYN1 SYT4 TH TIAM2 TRIO TRPV1

Set: nerve-growth-factors
